ZNF610 (zinc finger protein 610)
Homo sapiens, ChEA3 tissue library, pancreas

Content: genes co-expressed with the factor in samples of this tissue

Co-expressed genes (300):
RSPRY1, BAMBI, PAPSS1, ZNF253, RBM7, MAGED2, EXTL2, FBXO16, ZNF561, MACROH2A2, ZNF415, PANK1, CASP6, SIKE1, ZBED8L, NUDT10, SRSF12, DCPH1, MLLT11, YIPF5, RP11-235G24.2, ZCCHC12, PRCP, ACAA2, ZNF852,
BDH2, DNAAF2, ZFP2, PRXL2A, ZNF816, MAGED1, TMEM35A, ZNF649, ZNF616, IPO5P1, PRPSAP2, FSHR, LMAN2L, ZNF232, IVNS1ABP, ARMH4, OSTC, RNF170, ST6GALNAC3, DAB1, ECI2, CTD-2265D6.2, RP11-486G15.1, C3orf38, TRMT10A,
BHMT, MTND5P9, ADH5, RNF34, RNASEH1P1, TYRP1, TMEM98, PLA2G12B, FLRT3, MEST, AQP4, ZNF615, MAGED4B, TSPAN6, THYN1, RPL39P6, PPIL4, SELENOP, PCYOX1, RMND1, GYG2, KLHL7, GSKIP, TCEAL8, NREP,
FEZ1, COL26A1, DRAM2, PITX2, SERTM2, ZNF681, LAPTM4A, CNPY4, ZKSCAN7, ZNF260, ATP2B1, LAPTM4B, IDH1, RCN2, PCDH11X, LUM, UNC93A, PTPRD, RPL7AP65, ZNF627, HAND1, TXNDC12, CTD-2049O17.1, TCAIM, FKBP7,
ZNF613, FNBP1L, EGFLAM, AP005242.1, SLN, LEPROTL1, KCTD16, SRP9, RP11-69M1.1, ACTC1, AP5M1, LIN28B, BLOC1S5, CFDP1, RP13-644M16.2, NRBF2, RP11-163G10.4, ZNF286A, SMARCAD1, RSPO2, RNASEH1P2, C11orf58, CBY1, SMTNL2, FMO1,
ANG, PCDHA2, TCEAL9, WARS2, SNRPN, CLDND1, KDELR3, RP11-181D18.4, ZNF223, DORIP1, MMUT, ZNF582, PRICKLE1, ZNF443, SPOP, MAP2K6, BBS2, VIPAS39, RPL31P40, MESTP3, RP11-277J24.1, FIG4, PRDM6, RP11-224O19.4, RNASE4,
PON2, PDE6B, CCDC160, TMEM254, CBR4, AKR1A1, RPL32P35, TMEM88, TEX46, CNTNAP4, TPST1, AMOT, P4HA1, TDRD7, GLT8D1, HSD17B11, AK4, CTD-2005D20.1, CTPS2, F2, CCDC141, KYAT3, RP11-113C12.4, RP11-767C4.1, CERT1,
ZSCAN23, OR10G4, RARS2, JKAMP, TRPC4, SMIM30, RP11-629F19.1, SLC17A1, RP11-78F17.3, ARMCX3, RP11-478B11.2, PCNAP1, PJA1, HADHB, ZNF660, NDN, HDX, GPC3, SUCLA2, GOLGA7, MYH10, ZNF564, RPS3AP15, GDI2, LRRC42,
PPIEL, ZSCAN21, TGDS, C19orf67, SYTL5, RP11-231N9.1, ZNF763, ATPAF1, RBM4B, BLZF2P, FAT1P1, RP11-672A2.7, LDHAL6DP, HSBP1, AWAT2, ZNF84, ZNF22, PEX19, PROK1, GMPR2, PRELID3BP8, SHISA3, N4BP2, RGS2, C14orf119,
ZSCAN26, SCFD1, DERA, RPL36P18, RP4-687K1.2, PLIN2, CGA, SALL1, RP11-406H23.5, CSRP2, CSTF3, COQ5, GTF2IP4, PSMB5, SLC18B1, TTLL1, PSEN1, CYP46A4P, MARK2P12, ARMCX2, YIPF1, TBX20, PDIA6, REM2, KDM5B,
INHCAP, RP11-557C9.1, MTND4P8, MTF2, GLYATL1, HMGCL, ANKRA2, OR1AA1P, ATP6V1D, ZNF563, VPS35, POLR2C, B3GNTL1P1, PCDHB5, RPS17P14, CYP4X1, KANSL2, CTC-498M16.3, RP11-72K17.1, OTX2, MINPP1, ZFP42, SLC44A3, OR6C65, GUCA2A,
GSTA8P, MAP2K4, RBBP4, GLOD4, APOA5, FAM32A, AGL, UBE2N, CNN3, IGFBP3, CTB-20D2.1, TRIM24, CTD-2517O10.5, EIF4E2, GGPS1, ESD, RWDD3, AUH, TMCO1, TET1, RERG, MSMO1, GHR, COL4A6, YTHDF2
